microRNA set: Diabetic Polyneuropathy
Species: Homo sapiens
Database: miEAA, HMDD precursor

microRNAs (1):
hsa-let-7i
